Transcription factor: SALL2 (spalt like transcription factor 2)
Species: Homo sapiens
Database: ChEA3 tissue library, prostate
Content: genes co-expressed with the factor in samples of this tissue

Co-expressed genes (300):
FAM117A, ARNT2, ZNF174, ANGEL1, STAC3, PLEKHB1, USP30, FAM168A, KDM8, MMP24OS, KCNH3, DIPK1B, VASH1, ZBED1, BRD3OS, KCTD13, ZNF747, OGDHL, HOXC5, VPS52, ADPRHL1, PPP1R9B, ST7, SMIM10L2B, FBXL22,
GOLGA8H, ORAI3, NEURL4, RPL23AP64, ZFP90, ASMTL, SKOR1, TBC1D14, GABARAP, OS9, MYH10, RP11-231C14.6, DPYSL5, RP11-266K4.1, KRT18P60, HSPA12A, PIP4K2B, ZNF629, HOXC4, PCGF2, RAB3A, MANEA, ZFTA, C16orf96, CSPG4P11,
FAM187A, RIMS4, SMIM10L2A, CLSTN3, ROGDI, ZNF205, UBE2Q2P16, ARMC5, NUDT14, NAA60, COQ10A, BAHD1, POMT1, ST6GALNAC6, RP11-106M3.2, INPP5A, LA16C-306E5.2, RPL7P42, IQSEC3, ACOT6, TPTE2P3, ADAM21, ZKSCAN2, PRPF40B, ENHO,
PATZ1, RP11-702H23.2, KRT18P7, BET1L, RP11-98L12.2, LIAT1, SCN3A, FAM90A26, FAM86FP, FAM90A1, DHRS4, PCBP2, RP11-74M13.5, MGAM2, RP11-1280N14.3, MAPK8IP1, NINJ2, RRN3P2, ACTG1P10, CSPG4P13, ABHD16A, VPS11, CDC42BPB, INCA1, NPIPA8,
TPBGL, RP11-43F13.1, RP11-50E11.2, GRAMD1A, RP11-104G3.2, KRT8P47, SPATA20, C1QTNF3-AMACR, FAM86KP, PIK3R2, TTLL1, RP11-182J1.14, RP11-69H7.2, FLVCR2, CD27, RPS4XP16, RP11-323I15.3, TIRAP, KCNJ4, FRG2KP, DCAKD, GRB10, ZC3H10, ACKR5, ZNRF1,
ZNF839, MMP25, R3HDM2, PPP2R2D, TLE3, RP11-522B15.6, RP11-686G8.1, RP11-885B4.2, ZNF883, SVIL2P, RP11-345F18.1, ULK4P2, OLFM2, RAB1B, TPTE2P5, AIDA, RPL23AP86, RPL23AP11, AC027682.1, RP11-566K19.5, CCDC196, FBP2, LMOD1, MBL1P, RPH3AL,
FBXW8, PRKD1, ZP3RP, UBE2Q2P6, KCNQ1, HNRNPA1P62, AP000347.4, PTPN6, ULK4P1, METTL17, C14orf180, AC009120.3, ZCCHC18, RP11-508N22.9, OR5BK1P, FAM91A3P, TEX21P, MYL6B, RP11-392E22.5, RPL18P10, ENDOU, CTXND1, PTP4A1P6, TSPEAR, NCAM2,
RP11-741G21.1, RP11-403F21.4, RP11-1281K21.2, PYY2, FAM27D1, MRPS31P4, TUBA1A, CELF6, GOLGA8M, CHST4, PDE4DIPP4, MYBPC2, TK2, RP11-111F5.5, ZFHX2, SULT1A2, RP11-755J8.1, BMS1P21, ATE1OSP, BTBD2, CHRFAM7A, MAN2A2, RP11-81A22.5, OR5BT1P, GUSBP9,
NRN1L, SMURF2P1, RP11-123K3.4, GS1-114I9.3, RP11-192N10.2, TUBG2, PLCB2, ADGRG3, DEXI, E2F4, UBE2Q2P11, ADAM20P1, GAPDHS, NFATC3, WSCD1, MIPEPP3, RP11-342A23.1, NUDT3, RFPL1, RP11-77K12.5, LMX1B, FAM90A2P, RHOXF1P1, KRT8P50, SLC68A1,
BCRP7, RP11-506K19.1, POM121L9P, RNF2P1, ESRRAP2, RP11-795F19.5, FOXN3, EEF1DP7, WASHC2FP, UPK1A, LIN28B, TSPAN33, RP11-496H1.1, ABCC6P1, ABR, NLRX1, CR848007.2, MDP1, GNG13, RAB40AL, KRTAP5-2, NUDT7, PRAC2, CERS2, RP11-382B18.5,
RP11-98L5.5, ALKBH6, IGKJ1, OR8T1P, LDB1, LINC02881, ZBTB32, C14orf93, RP5-1187M17.10, MMP16, CH17-5A7.1, TUBBP5, BMS1P3, RP11-346J10.2, ULK4P3, CTD-2547E10.6, FAM187B2P, FIGNL2, GOLGA2P2Y, CAPN3, LRCOL1, PDE2A, RP11-403P17.5, RP1-228P16.7, C1RL,
RP11-307N16.6, PTMAP3, DEFB109D, CHMP6, TZMP1, PIK3R6, AP002884.2, RP11-402G3.3, SCAMP5, RP11-73B2.6, RP11-727A23.8, CTXN2, TSSK2, RP11-844P9.2, RPL13P6, GOLGA8O, OAZ2, SPNS1, TRDC, KLRA1P, SLC18A3, RP11-586K12.13, FAM238A, STIM1, RP11-505K9.4
